Organism: Bos taurus
Source: Gene Ontology annotations
Aspect: biological process
Evidence codes: IEA electronic annotation

Genes annotated directly (2):
- SLC5A12 (solute carrier family 5 member 12): involved in, IEA
- SLC16A3 (solute carrier family 16 member 3): involved in, IEA

Further genes annotated to more specific terms (2):
LOC509911 SLC16A1

GO term: lactate transmembrane transport
The process in which lactate is transported across a membrane. Lactate is 2-hydroxypropanoate, CH3-CHOH-COOH; L(+)-lactate is formed by anaerobic glycolysis in animal tissues, and DL-lactate is found in sour milk, molasses and certain fruit juices.
Identifier: GO:0035873
Synonyms: lactate membrane transport
Parent terms: is a lactate transport; is a carboxylic acid transmembrane transport
Child terms with annotated genes: plasma membrane lactate transport (2)
